GO term: ammonia-lyase activity
Species: Dictyostelium discoideum
Database: Gene Ontology annotations
Description: Catalysis of the release of ammonia by the cleavage of a carbon-nitrogen bond or the reverse reaction with ammonia as a substrate.
Identifier: GO:0016841
Parent terms: is a carbon-nitrogen lyase activity
Child terms with annotated genes: L-serine ammonia-lyase activity (3); histidine ammonia-lyase activity (3); threonine deaminase activity (2); D-serine ammonia-lyase activity (2); formimidoyltetrahydrofolate cyclodeaminase activity (1)
Aspect: molecular function
Evidence codes: IBA biological aspect of ancestor; IEA electronic annotation

Genes annotated directly (6):
- DDB_G0273081 (hypothetical protein): enables, IEA; IBA
- DDB_G0285259 (hypothetical protein): enables, IBA
- srr (serine racemase): enables, IEA
- DDB_G0273787 (hypothetical protein): enables, IEA; IBA
- DDB_G0277245 (serine/threonine dehydratase): enables, IEA
- hal (histidine ammonia-lyase): enables, IEA; IBA

Further genes annotated to more specific terms (3):
- DDB_G0279015 (hypothetical protein)
- ftcd (hypothetical protein)
- sds (L-serine ammonia-lyase)
